T-lymphoid precursor cell -> CD8+ Naive T-cell Surface Expression Markers
Homo sapiens, Enrichr library Elsevier Pathway Collection

Set type: genes taking part in a curated pathway
Resource: http://www.transgene.ru/disease-pathways/

Genes (61):
BTLA, CCR4, CCR5, CCR7, CCR9, CD2, CD24, CD27, CD28, CD34, CD38, CD3E, CD3G, CD44, CD46, CD52, CD59, CD69, CD7, CD80, CD8A, CD8B, CPA3, CTLA4, CXCR4,
CXCR5, FAS, FLT3, HAVCR1, HLA-DQB1, HRH2, ICOS, IL12RB2, IL1R1, IL23R, IL2RA, IL4R, IL7R, KIT, LCK, LILRB3, MLANA, NOTCH1, OPRK1, PDCD1, PDPK1, PECAM1, PICALM, PRKD1, PTCRA,
PTGER1, PTPRC, SELL, SELP, SELPLG, SMO, TLR2, TNFSF10, TRA, TRB, TRG
